# calcium-activated potassium channel activity

Organism: Mus musculus
Source: Gene Ontology annotations
Aspect: molecular function
Evidence codes: IBA biological aspect of ancestor; IDA direct assay; IEA electronic annotation; IGI genetic interaction; IMP mutant phenotype; ISO sequence orthology; ISS sequence or structural similarity; TAS traceable author statement

Enables the transmembrane transfer of a potassium cation by a channel that opens when a calcium cation has been bound by the channel complex or one of its constituent parts.

Genes annotated directly (12):
- Kcnk18 (potassium channel, subfamily K, member 18): enables, IDA PMID:14981085; IDA PMID:20006580
- Kcnma1 (potassium large conductance calcium-activated channel, subfamily M, alpha member 1): enables, IDA PMID:10517674; IGI with Kcnmb1 PMID:12388098; IGI with Kcnmb4 PMID:12388098; IMP (occurs in smooth muscle cell; occurs in detrusor muscle of bladder) PMID:15184377; 6 more
- Kcnmb1 (potassium large conductance calcium-activated channel, subfamily M, beta member 1): enables, IGI with Kcnma1 PMID:12388098; IEA
- Kcnmb2 (potassium large conductance calcium-activated channel, subfamily M, beta member 2): enables, IEA; ISO
- Kcnmb3 (potassium large conductance calcium-activated channel, subfamily M, beta member 3): enables, IEA; ISO
- Kcnmb4 (potassium large conductance calcium-activated channel, subfamily M, beta member 4): enables, IGI with Kcnma1 PMID:12388098; IEA; ISS; ISO
- Kcnn1 (potassium intermediate/small conductance calcium-activated channel, subfamily N, member 1): enables, IEA
- Kcnn2 (potassium intermediate/small conductance calcium-activated channel, subfamily N, member 2): enables, IEA; ISO
- Kcnn3 (potassium intermediate/small conductance calcium-activated channel, subfamily N, member 3): enables, IEA
- Kcnn4 (potassium intermediate/small conductance calcium-activated channel, subfamily N, member 4): enables, IDA PMID:11724775; IDA (occurs in acinar cell; occurs in parotid gland) PMID:12388098; IEA; ISO
- Pkd2l1 (polycystic kidney disease 2-like 1): enables, IBA; IEA; ISO
- Tmem38a (transmembrane protein 38A): enables, TAS PMID:19095005

Identifier: GO:0015269
Parent terms: is a calcium-activated cation channel activity; is a potassium channel activity
Child terms with annotated genes: small conductance calcium-activated potassium channel activity (4); intermediate conductance calcium-activated potassium channel activity (1); large conductance calcium-activated potassium channel activity (1)
